Organism: Homo sapiens
Source: Harmonizome dataset Pathway Commons Protein-Protein Interactions
Set type: interacting protein
Association: protein-protein associations from low-throughput or high-throughput protein-protein interaction data
Measurement: association by data aggregation

Genes (314):
CYP2U1, CDC42EP1, RAB11FIP5, ZBTB18, TNR, BRD10, PPP2R3B, CPSF2, MAP3K5, HK1, AIFM2, RBFA, NFIL3, MUC5AC, RAD50, GFPT1, FRMPD4, RPP30, ELFN1, SNRPD2, KLF10, TXN, CLEC11A, CEP170, PLOD2,
SACS, MAP1A, NAV3, OPHN1, DENND6B, MRTFA, RUNX2, ACTC1, ALPK3, BUB1, OBSCN, TRABD2A, FOXC2, RFX7, BRWD1, MIB1, ZNF541, CSF1, MAP3K1, ARFGAP1, KIAA0319, HIRA, H2AZ1, TBL2, MYO1D,
SHE, ABCA1, SLC25A10, TAF2, CKAP4, XKRX, ZC3H18, ABCB1, FRMD6, RBM10, RBM39, PRG4, NCOR2, ETV3, SPATA31H1, DNAH8, SHANK2, PSMD2, ARG1, AGK, ETV6, FN1, ZZEF1, ARID4B, MYC,
LBX2, RPS27L, SYNE1, FZD10, HCFC2, PHF6, FAM117B, SMC6, OTUD4, RUNX1, ARID5B, SQOR, SUCLG1, MCF2L2, KARS1, FLNA, LOX, DDX51, SBNO2, BAHCC1, ACACA, KANK2, PSMA3, PPA2, SEC11C,
RPL26L1, SDHA, HNRNPC, MRGBP, CTBP1, FZR1, ZNF740, DACT1, PREX2, PDHA2, PITX2, TNFRSF18, DYNLRB1, ATP5PO, AHNAK, TNPO1, ZFHX3, CALD1, DIP2B, ATM, LGALS7B, RPS16, PLA2G4A, RPS21, ZNF586,
HOXB5, ATP6V1D, SNRPF, TUBB6, TMPRSS11A, LUZP1, LRP1B, DDX24, UQCRFS1, ZNF354B, AP4B1, TENM2, CNOT4, HADHB, NPTX2, ZBTB40, MIDEAS, PRRC2A, MCTP2, TDG, H1-1, FASTKD1, CTR9, MAP3K7, PML,
KCNB1, RBFOX2, MATN4, UBA1, GSK3B, NOMO2, PLEKHH1, ERBIN, MCM4, DUSP15, UBTF, CNOT11, NAIP, ST6GALNAC6, INSM1, BPTF, SAMD9L, PTBP1, KCNC1, SERPINH1, SIPA1L3, CFAP91, CROCC, TUBB3, YAF2,
DIRAS2, ADNP, ZNF106, H3-3A, PSMC1, PHF20, TUBA4A, KALRN, FERMT3, CACNA1G, PADI2, AJAP1, JUN, ADAMTS20, AGPAT1, GPR158, H2BC14, PKM, HOXA10, RRP1B, TRPM1, ZC3H7B, EHHADH, MAGEB10, MFHAS1,
POLG, ACACB, TUFM, HSPB1, KIF12, CDK5RAP2, MED12L, KCNF1, DDX47, EXOSC1, SDF4, CDC26, CFL1, ZNF703, RPRD2, TPH1, HSD17B4, SUCLG2, MYO18A, ERP44, CEP55, CLSTN1, CSMD2, MTRF1, SETX,
CNTN5, SGO2, PRR11, DPM1, PDS5B, KMT2A, H2AC4, EP400, ATP5F1C, WDFY3, MRPL14, TRAP1, BICRA, USP48, MUC3A, MAX, RRM1, MAGI1, KIF20B, CENPV, AHNAK2, CYBA, SMTN, MAP7D1, UBA52,
GTF3C4, C4A, PPIP5K2, EPC1, DHX58, POP4, FOSL2, SH3RF1, PGD, NCOR1, ABCA9, LIMS1, RIMS2, TPP1, TMEM131L, ANLN, USP10, TRRAP, TEX2, FANCM, TRAK1, NUP98, CDV3, NRDC, WIPF1,
PRKAR1B, NPR1, IL1B, DENND3, IL16, NPC1L1, PDLIM4, ABRA, SNX19, POLR3A, MAST4, KCNB2, TNS2, LGALS1, FAF2, RPS2, RALGAPA1, IGF2BP2, QPCTL, CCM2L, CHAF1B, XYLT1, GEMIN5, RAG1, CAVIN3,
CBFB, DYNC1LI1, SMARCA5, DNAJB12, USP36, PCBP2, PFDN2, ITGAL, CALCOCO2, GABRR1, PALD1, IMMT, SMYD4, LCN12

Gene set: KCNG3
potassium channel, voltage gated modifier subfamily G, member 3. Voltage-gated potassium (Kv) channels represent the most complex class of voltage-gated ion channels from both functional and structural standpoints. Their diverse functions include regulating neurotransmitter release, heart rate, insulin secretion, neuronal excitability, epithelial electrolyte transport, smooth muscle contraction, and cell volume. This gene encodes a member of the potassium channel, voltage-gated, subfamily G. This member is a gamma subunit functioning as a modulatory molecule. Alternative splicing results in two transcript variants encoding distinct isoforms. [provided by RefSeq, Jul 2008] (NCBI Entrez Gene Database, 170850)
Link: http://www.ncbi.nlm.nih.gov/gene/170850
